Organism: Mus musculus (genes given as human orthologs)
Source: Harmonizome dataset MPO Gene-Phenotype Associations
Set type: phenotype
Association: gene-phenotype associations from phenotyping studies of knockout mice
Measurement: association by various assays depending on phenotype

Genes (24):
BMP5, CHUK, CLCN7, COL2A1, CPAP, DDR2, DYM, EYA1, FGFR1, GJA1, GTF2IRD1, IFT80, LMNA, LRP6, MED31, MMP14, MMP16, MNT, NPR2, OTX2, PAPPA2, PHEX, POSTN, PTPN11

Gene set: small cranium
reduced size of the cranium (Mammalian Phenotype Ontology, MP_0005352)
Link: http://www.informatics.jax.org/searches/Phat.cgi?id=MP:0005352
